Organism: Homo sapiens
Source: MSigDB 2026.2.Hs, WikiPathways

Members (66):
CXCL12 CCL2 LARP1 TP53I3 CXCL11 IL6 TRAF5 NFKB1 TRAF2 AP1G1 FADD CCL3 PF4 STAT1 CXCR2 CXCL17 CXCL9 DHX58 CCL4 CXCL2 TBK1 CXCL6 EP300 CXCL1 PPBP
HDAC2 TRAF6 CASP8 TANK IRF3 TNF CXCL3 IFNB1 TGFB1 TRADD CXCL10 IL10 HAVCR2 CXCL13 TRIM25 MX1 IFNAR2 TRAF3 JAK1 RIPK1 STAT2 LAG3 BSG CCL5 CXCL8
SMAD3 IFITM1 IL6R IFNAR1 NUP98 RAE1 ACE2 IFIT2 TFAP2A IRF7 MAVS CD160 CSF2 RIGI TLR7 CXCL5

Gene list: WP_SARS_COV_2_INNATE_IMMUNITY_EVASION_AND_CELL_SPECIFIC_IMMUNE_RESPONSE
SARS CoV 2 innate immunity evasion and cell specific immune response
Exact source: WP5039
